# retrograde synaptic vesicle transport

Organism: Drosophila melanogaster
Source: Gene Ontology annotations
Aspect: biological process
Evidence codes: IDA direct assay; IMP mutant phenotype

The directed movement of synaptic vesicle along axonal microtubules from the presynapse to the cell body.

Genes annotated directly (2):
- Aplip1 (APPL-interacting protein 1): involved in, IMP PMID:16332540
- DCTN1-p150 (Dynactin 1, p150 subunit): involved in, IDA PMID:22573823

Identifier: GO:0048491
Synonyms: retrograde axonal transport of synaptic vesicle
Parent terms: is a retrograde axonal transport; is a synaptic vesicle transport along microtubule
